Organism: Homo sapiens
Source: DSigDB
Evidence: kinase inhibitor profiling, GSK panel

Targets (4):
- ABL1 (ABL proto-oncogene 1, non-receptor tyrosine kinase): 13.07% of control activity at 1uM; 8.63% of control activity at 1uM
- FYN (FYN proto-oncogene, Src family tyrosine kinase): 14.44% of control activity at 1uM
- KDR (kinase insert domain receptor): 10.5% of control activity at 1uM
- KIT (KIT proto-oncogene, receptor tyrosine kinase): 9.1% of control activity at 1uM

Compound: GW678313X
